# TG(18:1(11Z)/20:5(5Z,8Z,11Z,14Z,17Z)/20:1(11Z))

Organism: Homo sapiens
Source: Harmonizome dataset HMDB Metabolites of Enzymes
Set type: metabolite
Association: protein-metabolite associations by manual literature curation
Measurement: association by literature curation

Genes (34):
APOA1, APOA4, APOA5, APOB, APOC3, APOE, CD36, CEL, CES1, CETP, CPT1A, CPT1B, CPT2, DGAT1, DGAT2, LIPA, LIPC, LIPE, LIPF, LIPG, LPL, MGLL, MOGAT1, MOGAT2, MOGAT3,
MTTP, P4HB, PLB1, PNLIP, PNLIPRP1, PNLIPRP2, PNPLA3, PNPLA4, SLC27A1

Link: http://www.hmdb.ca/metabolites/HMDB49620
